Organism: Drosophila melanogaster
Source: Gene Ontology annotations
Aspect: biological process
Evidence codes: IBA biological aspect of ancestor; IDA direct assay; IEA electronic annotation; IGI genetic interaction; IMP mutant phenotype; IPI physical interaction; ISS sequence or structural similarity; NAS non-traceable author statement

Genes annotated directly (35):
- Strump (Strumpellin): involved in, IMP PMID:27884932
- mTor (mechanistic Target of rapamycin): involved in, IDA PMID:16785324
- Mer (Merlin): involved in, IGI with ex PMID:16581517
- Exo84 (Exocyst 84): involved in, IMP PMID:17698923
- Rab11 (Rab11): involved in, IGI with Rho1 PMID:25079692; IMP PMID:36285521
- Vps51 (Vacuolar protein sorting 51): involved in, NAS PMID:25795912; ISS; IBA
- Vps29 (Vacuolar protein sorting 29): involved in, NAS PMID:26172538
- mop (myopic): involved in, IMP PMID:24821423; IBA
- Ubc6 (Ubiquitin conjugating enzyme 6): involved in, IMP PMID:23685073
- scat (scattered): involved in, IDA PMID:25795912; NAS PMID:25795912; IBA
- MICAL-like (MICAL-like): involved in, IMP PMID:27770767; IBA
- wash (washout): involved in, IMP PMID:27884932; IBA
- Snx6 (Sorting nexin 6): involved in, NAS PMID:26172538
- Rab7 (Rab7): involved in, IMP PMID:32059769
- Vps50 (Vacuolar protein sorting 50): involved in, NAS PMID:25795912; IEA; ISS; IBA
- CCDC53 (Coiled-coil domain containing 53): involved in, IMP PMID:27884932
- IKKepsilon (I-kappaB kinase epsilon): involved in, IMP PMID:21316589
- Sbf (SET domain binding factor): involved in, IMP PMID:22648168
- ex (expanded): involved in, IGI with Mer PMID:16581517
- Vps26 (Vacuolar protein sorting 26): involved in, NAS PMID:26172538
- Sec5 (Secretory 5): involved in, IMP PMID:15955846; IMP PMID:16224820
- Rab14 (Rab14): involved in, IEA
- SWIP (Strumpellin and WASH-interacting protein): involved in, IMP PMID:27884932
- Rho1 (Rho1): involved in, IMP PMID:25079692
- Hrs (Hepatocyte growth factor regulated tyrosine kinase substrate): involved in, IMP PMID:24821423; IBA
- Vps35 (Vacuolar protein sorting 35): involved in, NAS PMID:26172538
- Snx1 (Sorting nexin 1): involved in, NAS PMID:26172538
- Sec6 (Secretory 6): involved in, IMP PMID:16224820
- Vps53 (Vacuolar protein sorting 53): involved in, NAS PMID:25795912; ISS
- Sec15 (Secretory 15): involved in, IMP PMID:16137928; IMP PMID:16224820
- Snx3 (Sorting nexin 3): involved in, IMP PMID:21725319; IPI with wls PMID:22041890; NAS PMID:26172538; IBA
- FAM21 (Family with sequence similarity 21): involved in, IMP PMID:27884932
- CG8202 (uncharacterized protein): involved in, IEA; IBA
- Vps52 (Vacuolar protein sorting 52): involved in, IDA PMID:25795912; NAS PMID:25795912; ISS; IBA
- dor (deep orange): involved in, IMP PMID:24821423

Genes annotated directly: involved in, IBA (16):
- Actn3 (alpha actinin 3)
- CG18659 (uncharacterized protein)
- CG9951 (uncharacterized protein)
- Ehbp1 (Eps15 homology domain containing protein-binding protein 1)
- nuf (nuclear fallout)
- Past1 (Putative Achaete Scute Target 1)
- Rab35 (Rab35)
- Rab8 (Rab8)
- Rab9D (Rab at 9D)
- Rab9Db (Rab at 9Db)
- Rab9E (Rab at 9E)
- Rab9Fa (Rab at 9Fa)
- Rab9Fb (Rab at 9Fb)
- RabX2 (RabX2)
- Snx17 (Sorting nexin 17)
- Snx27 (Sorting nexin 27)

Complexes and other annotated entities (3):
- GARP tethering complex, Vps50 variant: involved in, NAS PMID:25795912
- GARP tethering complex, Vps54 variant: involved in, NAS PMID:25795912
- Retromer complex: involved in, NAS PMID:26172538

Further genes annotated to more specific terms (2):
- Grip (Glutamate receptor interacting protein)
- scrib (scribble)

GO term: endocytic recycling
The directed movement of membrane-bounded vesicles from endosomes back to the plasma membrane, a trafficking pathway that promotes the recycling of internalized transmembrane proteins.
Identifier: GO:0032456
Synonyms: retrograde transport, endosome to plasma membrane
Parent terms: is a endosomal transport; is a vesicle-mediated transport to the plasma membrane
Child terms with annotated genes: endosome to plasma membrane protein transport (5)
